Relations of Homo sapiens CALHM1 in MSigDB transcription factor motif sets, through Pathway Commons

CALHM1 has its expression controlled by ESRRA; HNF4A; NR2F2; STAT1.